Factor: EBF1 (EBF transcription factor 1) (part 4 of 5)
Species: Homo sapiens
Database: GTRD 20.06
Method: at least one ChIP-seq meta-cluster of the factor in the promoter, -1000 to +100 bp from the transcription start site

Bound genes, continued:
LOC124900372 LOC124900375 LOC124900414 LOC124900441 LOC124900473 LOC124900558 LOC124901355 LOC124901405 LOC124901449 LOC124901499 LOC124902062 LOC124902108 LOC124902280 LOC124902324 LOC124902453 LOC124902847 LOC124902860 LOC124902923 LOC124903031 LOC124903037 LOC124903372 LOC124903398 LOC124903629 LOC124903956 LOC124904039
LOC124904048 LOC124904153 LOC124904478 LOC124904522 LOC124904535 LOC124904671 LOC124904695 LOC124904769 LOC124904890 LOC124904983 LOC124905119 LOC124905134 LOC124905170 LOC124905258 LOC124905349 LOC124906013 LOC124906209 LOC124906712 LOC124906892 LOC124907725 LOC124907913 LOC124909376 LOC127814295 LOC285804 LOC388282
LOC389602 LOC392787 LOC400622 LOC403312 LOC441239 LOC442497 LOC644909 LOC645967 LOC646548 LOC729732 LOC730668 LOH12CR2 LONP1 LONP2 LONRF1 LOXHD1 LOXL1 LOXL1-AS1 LOXL2 LOXL2-AS1 LOXL3 LOXL4 LPAR1 LPAR5 LPAR6
LPCAT1 LPCAT3 LPCAT4 LPGAT1 LPGAT1-AS1 LPIN2 LPIN3 LPO LPP LPP-AS2 LPXN LRATD2 LRCH1 LRCH3 LRCH4 LRFN4 LRGUK LRIF1 LRIG1 LRIG2 LRIG2-DT LRIG3 LRP10 LRP11-AS1 LRP12
LRP2 LRP2BP LRP3 LRP4 LRP4-AS1 LRP5L LRP6 LRP8 LRPAP1 LRR1 LRRC14 LRRC14B LRRC20 LRRC23 LRRC24 LRRC26 LRRC27 LRRC28 LRRC3-DT LRRC31 LRRC32 LRRC32-AS1 LRRC34 LRRC37A17P LRRC37A3
LRRC37A5P LRRC37A6P LRRC37A7P LRRC37B LRRC40 LRRC41 LRRC42 LRRC43 LRRC46 LRRC47 LRRC4C LRRC51 LRRC56 LRRC57 LRRC58 LRRC59 LRRC61 LRRC7 LRRC74B LRRC75A LRRC8A LRRC8B LRRC8C LRRC8C-DT LRRC8D
LRRCC1 LRRFIP1 LRRFIP2 LRRIQ3 LRRK1 LRRK2 LRSAM1 LRTM1 LRTM2 LRWD1 LSM10 LSM14B LSM2 LSM2P1 LSM4 LSM5 LSM7 LSP1 LSP1P4 LSR LSS LST1 LTA LTB LTB4R
LTBP1 LTBP2 LTBP3 LTBP4 LTC4S LTO1 LUC7L LUC7L2 LUC7L3 LUCAT1 LURAP1 LURAP1L-AS1 LUZP1 LVRN LXN LY6E LY6G5C LY6K LY75 LY75-CD302 LY86 LY86-AS1 LY9 LY96 LYAR
LYL1 LYLDT1 LYN LYPD5 LYPD6B LYPLA1 LYPLA2 LYPLAL1 LYPLAL1-DT LYRM2 LYRM4 LYRM9 LYSET LYSMD1 LYSMD3 LYSMD4 LYST LZIC LZTFL1 LZTS2 M1AP M6PR MAB21L3 MACC1 MACF1
MACIR MACO1 MACROD1 MACROD2 MACROH2A1 MAD1L1 MAD2L1 MAD2L1BP MAD2L2 MADCAM1 MADD MAEA MAEL MAF1 MAFA MAFG MAFK MAG MAGEB1 MAGEB4 MAGED1 MAGED2 MAGEE1 MAGEF1 MAGI3
MAGIX MAGOH MAGOH-DT MAGOHB MAHAC MAIP1 MAK MALAT1 MALSU1 MALT1 MAML2 MAN1A2 MAN1B1 MAN1B1-DT MAN1C1 MAN2A2 MAN2B1 MAN2B2 MAN2C1 MANBAL MANEA-DT MANEAL MANSC1 MAP1A MAP1LC3A
MAP1LC3B MAP1LC3B2 MAP1S MAP2 MAP2K2 MAP2K3 MAP2K5 MAP2K7 MAP3K1 MAP3K10 MAP3K11 MAP3K12 MAP3K13 MAP3K14 MAP3K15 MAP3K2 MAP3K21 MAP3K3 MAP3K4 MAP3K4-AS1 MAP3K5 MAP3K6 MAP3K7 MAP3K7CL MAP3K8
MAP3K9 MAP3K9-DT MAP4 MAP4K1 MAP4K2 MAP4K3-DT MAP4K4 MAP6D1 MAP7D3 MAP9 MAPK1 MAPK10 MAPK11 MAPK12 MAPK13 MAPK14 MAPK3 MAPK4 MAPK6 MAPK6-DT MAPK7 MAPK8 MAPK8IP1 MAPK8IP3 MAPK8IP3-AS1
MAPK9-DT MAPKAP1 MAPKAPK2 MAPKAPK3 MAPKAPK5 MAPKAPK5-AS1 MAPKBP1 MAPRE2 MAPT MARCHF10 MARCHF10-DT MARCHF2 MARCHF3 MARCHF6 MARCHF6-DT MARCHF7 MARCHF8 MARCHF9 MARCKSL1 MARF1 MARK2 MARK2P4 MARK3 MARK4 MARS1
MARS2 MARVELD1 MARVELD2 MAST1 MAST2 MASTL MAT2B MATCAP1 MATCAP2 MATK MATN1 MATN1-AS1 MATN4 MAU2 MAVS MAX MAZ MB21D2 MBD1 MBD3 MBD3L1 MBD4 MBD6 MBLAC2 MBNL1-AS1
MBNL3 MBOAT1 MBOAT2 MBOAT7 MBP MBTPS1 MBTPS2 MCAM MCAT MCC MCCC1 MCCC2 MCEE MCEMP1 MCF2L MCF2L2 MCFD2 MCIDAS MCL1 MCM10 MCM3 MCM3AP MCM3AP-AS1 MCM4 MCM5
MCM6 MCM7 MCM8 MCM8-AS1 MCM9 MCMBP MCOLN1 MCOLN2 MCPH1 MCPH1-DT MCRIP1 MCRIP2 MCRS1 MCTP2 MCU MCUB MDC1 MDFIC MDGA1 MDH1 MDH2 MDK MDM2 MDM4 MDN1
MDP1 MDS2 ME1 MEA1 MEAF6 MEAK7 MECOM MECP2 MECR MED10 MED12L MED13L MED14 MED15 MED17 MED18 MED20 MED21 MED23 MED25 MED26 MED27 MED29 MED30 MED31
MED4 MED7 MED8 MED9 MEF2A MEF2C MEF2C-AS2 MEF2D MEGF10 MEGF11 MEGF6 MEGF8 MEGF9 MEI1 MEIS2 MELTF MELTF-AS1 MEMO1 MEOX1 MEPCE MEST MET METAP1 METAP1D Metazoa_SRP
METTL13 METTL14 METTL14-DT METTL15 METTL16 METTL17 METTL21A METTL22 METTL23 METTL25 METTL25B METTL27 METTL2A METTL2B METTL3 METTL4 METTL5 METTL6 METTL8 METTL9 MEX3A MEX3B MEX3C MFAP1 MFAP3
MFAP4 MFF MFF-DT MFGE8 MFHAS1 MFN1 MFN2 MFNG MFSD1 MFSD11 MFSD12 MFSD2A MFSD6 MFSD6L MFSD8 MGA MGAM MGAT1 MGAT2 MGAT3 MGAT4A MGAT4B MGAT5 MGAT5B MGC16275
MGLL MGME1 MGMT MGP MGRN1 MGST2 MGST3 MHENCR MIA2 MIA2-AS1 MIA3 MIB1 MIB2 MICA MICAL1 MICAL2 MICAL3 MICALL1 MICB MICF MICOS13 MICU2 MIDEAS MIDN MIEF1
MIEF2 MIEN1 MIER1 MIER3 MIF MIF4GD MIF4GD-DT MIGA1 MIGA2 MIIP MILIP MIMS1 MIMS2 MINCR MINDY1 MINDY2 MINDY2-DT MINDY3 MINK1 MINPP1 MIPEP MIR1227 MIR1246 MIR1260A MIR1260B
MIR128-1 MIR1284 MIR1289-1 MIR1302-3 MIR1302-8 MIR130AHG MIR132 MIR135B MIR138-2 MIR141 MIR142HG MIR1470 MIR148A MIR150 MIR153-1 MIR1538 MIR155HG MIR17HG MIR181A2HG MIR185 MIR191 MIR1915 MIR1915HG MIR193B MIR193BHG
MIR194-2HG MIR196A1 MIR1976 MIR199A1 MIR199A2 MIR199B MIR200C MIR200CHG MIR210 MIR210HG MIR2113HG MIR2114 MIR212 MIR223HG MIR2276 MIR2278 MIR22HG MIR23A MIR27A MIR298 MIR3065 MIR3124 MIR3130-1 MIR3142HG MIR3143
MIR3150BHG MIR3154 MIR3155A MIR3165 MIR3178 MIR3180-4 MIR3180-5 MIR3186 MIR3188 MIR3190 MIR3196 MIR3198-1 MIR3199-2 MIR3202-1 MIR3202-2 MIR331 MIR339 MIR34AHG MIR3613 MIR3621 MIR3659HG MIR365A MIR3661 MIR3665 MIR3667HG
MIR3678 MIR3679 MIR3680-1 MIR3680-2 MIR3681HG MIR3690 MIR378D2HG MIR3912 MIR3913-1 MIR3928 MIR3934 MIR3944 MIR3945 MIR3972 MIR411 MIR425 MIR4258 MIR4259 MIR4265 MIR4269 MIR4270 MIR4287 MIR4289 MIR4303 MIR4309
MIR4322 MIR4421 MIR4425 MIR4434 MIR4435-2HG MIR4437 MIR4440 MIR4448 MIR4449 MIR4453HG MIR4462 MIR4463 MIR4470 MIR4471 MIR4479 MIR4482 MIR4487 MIR4493 MIR449C MIR4505 MIR4513 MIR4515 MIR4519 MIR4521 MIR4522
MIR4525 MIR4530 MIR4531 MIR4540 MIR4638 MIR4645 MIR4646 MIR4655 MIR4659B MIR4661 MIR4665 MIR4672 MIR4674 MIR4710 MIR4715 MIR4726 MIR4727 MIR4728 MIR4729 MIR4733 MIR4734 MIR4736 MIR4746 MIR4748 MIR4749
MIR4754 MIR4757 MIR4767 MIR4787 MIR4795 MIR5008 MIR5087 MIR5091 MIR5189 MIR5192 MIR5194 MIR5195 MIR548AL MIR548AW MIR548AX MIR548C MIR548F1 MIR550B1 MIR5571 MIR5588 MIR567 MIR5684 MIR5695 MIR5696 MIR5700
MIR5708 MIR574 MIR5787 MIR584 MIR589 MIR595 MIR6075 MIR6079 MIR6080 MIR6083 MIR6089 MIR616 MIR623 MIR625 MIR634 MIR638 MIR641 MIR646 MIR6500 MIR6509 MIR657 MIR661 MIR6718 MIR6728 MIR6738
MIR6747 MIR6760 MIR6774 MIR6775 MIR6776 MIR6790 MIR6792 MIR6797 MIR6807 MIR6813 MIR6830 MIR6835 MIR6853 MIR6871 MIR6888 MIR7-2 MIR7-3 MIR7-3HG MIR7111 MIR759 MIR760 MIR762 MIR762HG MIR765 MIR766
MIR770 MIR7848 MIR7852 MIR7974 MIR8064 MIR8089 MIR9-3HG MIR933 MIR96 MIR99AHG MIRLET7I MIRLET7IHG MIS12 MIS18A MIS18BP1 MISFA MISO1 MISP3 MITD1 MIX23 MKI67 MKLN1 MKNK1 MKNK2 MKRN1
MKRN2 MKRN2OS MKRN3 MKS1 MLC1 MLEC MLF2 MLH1 MLH3 MLKL MLLT10 MLLT3 MLLT6 MLST8 MLX MLXIP MLYCD MMADHC MMADHC-DT MME MMEL1 MMEL1-AS1 MMP11 MMP20 MMP20-AS1
MMP24OS MMP25 MMP9 MMRN2 MMS19 MMS22L MMUT MNAT1 MND1 MNS1 MNT MOAP1 MOB1A MOB3A MOB4 MOCS2 MOCS2-DT MOGAT2 MOGS MOK MON1A MON1B MON2 MORC2-AS1 MORC3
MORF4L1 MORN1 MORN2 MORN3 MORN4 MORN5 MOSMO MOSPD1 MOSPD2 MOSPD3 MOV10L1 MPC1 MPC2 MPDU1 MPDU1-AS1 MPEG1 MPG MPHOSPH10 MPHOSPH6 MPHOSPH8 MPHOSPH9 MPI MPIG6B MPLKIP MPO
MPP2 MPP3 MPP7 MPPE1 MPRIP MPST MPV17 MPV17L2 MPZ MPZL1 MRAP2 MREG MRFAP1L2 MRGPRG-AS1 MRI1 MRM1 MRM2 MRM3 MRNIP MRNIP-DT MROCKI MROH1 MROH2A MROH8 MRPL1
MRPL10 MRPL14 MRPL16 MRPL17 MRPL18 MRPL19 MRPL20 MRPL20-AS1 MRPL21 MRPL24 MRPL28 MRPL30 MRPL32 MRPL34 MRPL36 MRPL38 MRPL39 MRPL40 MRPL41 MRPL42 MRPL42P6 MRPL43 MRPL44 MRPL45 MRPL47
MRPL49 MRPL51 MRPL52 MRPL54 MRPL55 MRPL57 MRPL58 MRPL9 MRPS10 MRPS11 MRPS12 MRPS15 MRPS16 MRPS17 MRPS18C MRPS2 MRPS22 MRPS23 MRPS24 MRPS25 MRPS26 MRPS27 MRPS30 MRPS30-DT MRPS31
MRPS31P5 MRPS34 MRPS35 MRPS5 MRPS6 MRPS7 MRRF MRS2 MRTFA MS4A1 MS4A10 MS4A14 MS4A6A MS4A7 MSANTD1 MSANTD2 MSANTD2-AS1 MSANTD3 MSANTD4 MSC MSC-AS1 MSGN1 MSH3 MSH5 MSH5-SAPCD1
MSH6 MSI2 MSL1 MSL2 MSL3 MSLNL MSMP MSRA MSRB1 MSRB2 MST1 MST1R MSX1 MT1G MT1IP MT1M MT1X MT2A MT3 MTA1 MTA2 MTA3 MTAP MTARC1 MTARC2
MTATP6P26 MTCH1 MTCH2 MTCH2P2 MTCL1 MTCL2 MTCO1P3 MTCO2P32 MTCO3P2 MTCO3P47 MTCP1 MTDH MTERF1 MTERF3 MTERF4 MTF1 MTF2 MTFMT MTFR1 MTG1 MTG2 MTHFD1 MTHFD1L MTHFD2 MTHFD2L
MTHFR MTHFS MTHFSD MTIF2 MTIF3 MTM1 MTMR1 MTMR10 MTMR12 MTMR14 MTMR3 MTMR4 MTMR9 MTMR9LP MTNAP1 MTO1 MTPN MTR MTRES1 MTREX MTRF1 MTRFR MTRR MTSS1 MTSS2
MTTP MTUS1 MTUS1-DT MTX1 MTX2 MTX3 MUC1 MUC12-AS1 MUC13 MUC17 MUC19 MUC5B MUL1 MUS81 MVB12A MVB12B MVD MVP MX1 MX2 MXD1 MXD3 MXI1 MXRA7 MXRA8
MYADM MYBBP1A MYBL1 MYBPC1 MYBPC2 MYBPH MYBPHL MYC MYCBP MYCBP2 MYCBP2-AS1 MYCBPAP MYCL MYD88 MYDGF MYEF2 MYEOV MYG1 MYH10 MYH7B MYH8 MYH9 MYH9-DT MYL11 MYL12-AS1
MYL12A MYL12B MYL4 MYL5 MYL6 MYL6B MYL6B-AS1 MYL7 MYL9 MYLIP MYLK3 MYMK MYNN MYO10 MYO15A MYO15B MYO16 MYO18A MYO18B MYO19 MYO1A MYO1C MYO1D MYO1E MYO1F
MYO1G MYO1H MYO3B MYO3B-AS1 MYO5A MYO5B MYO5C MYO6 MYO7B MYO9A MYO9B MYOF MYOM2 MYOM3 MYORG MYPOP MYRF MYRF-AS1 MYRIP MYSM1 MZB1 MZF1 MZT2A MZT2B N4BP1
N4BP2 N4BP2L1 N4BP3 NAA15 NAA16 NAA20 NAA25 NAA30 NAA35 NAA38 NAA40 NAA50 NAA50P2 NAA60 NAA80 NAAA NAALAD2 NAALADL2 NAB2 NABP1 NABP2 NACA NACAP10 NACC1 NACC2
NADK NADK2 NADSYN1 NAE1 NAGA NAGK NAGLU NAGPA NAGPA-AS1 NAIF1 NALT1 NAMPT NAMPT-AS1 NANOS1 NANOS3 NANS NAP1L1 NAP1L4 NAPA NAPB NAPEPLD NAPG NAPRT NAPSA NARS2
NAT1 NAT10 NAT14 NAT16 NAT9 NAV1 NAV2 NAXD-AS1 NAXE NBAS NBEA NBEAL1 NBEAL2 NBN NBPF1 NBPF26 NBPF3 NBR1 NCALD NCAN NCAPD2 NCAPD3 NCAPG NCAPG2 NCAPH
NCAPH2 NCBP1 NCBP2-AS1 NCBP3 NCDN NCEH1 NCF2 NCF4 NCK1 NCK1-DT NCKAP1L NCKAP5L NCKIPSD NCLN NCOA1 NCOA2 NCOA3 NCOA4 NCOA5 NCOA7 NCOR2 NCR2 NCR3 NCS1 NCSTN
NDC1 NDC80 NDE1 NDEL1 NDFIP2 NDFIP2-AS1 NDOR1 NDRG1 NDRG2 NDRG3 NDRG4 NDST1 NDST2 NDST3 NDUFA1 NDUFA10 NDUFA11 NDUFA12 NDUFA13 NDUFA2 NDUFA3 NDUFA5 NDUFA6 NDUFA6-DT NDUFA7
NDUFA8 NDUFAF1 NDUFAF2 NDUFAF3 NDUFAF4 NDUFAF5 NDUFAF6 NDUFAF7 NDUFB10 NDUFB11 NDUFB2-AS1 NDUFB3 NDUFB5 NDUFB6 NDUFB7 NDUFB9 NDUFC1 NDUFC2 NDUFC2-KCTD14 NDUFS2 NDUFS3 NDUFS4 NDUFS5 NDUFS6 NDUFS7
NDUFS8 NDUFV1 NDUFV1-DT NDUFV2 NDUFV2-AS1 NDUFV3 NEAT1 NECAB3 NECAP1 NECTIN1 NECTIN2 NECTIN4 NEDD4 NEDD4L NEDD8 NEDD8-MDP1 NEDD9 NEIL1 NEIL2 NEIL3 NEK1 NEK10 NEK11 NEK2-DT NEK3
NEK4 NEK6 NEK7 NEK8 NEK9 NELFA NELFE NEMF NEMP1 NEMP2 NEMP2-DT NENF NEPRO-AS1 NET1 NEU1 NEU3 NEU4 NEURL1-AS1 NEURL1B NEURL2 NEURL4 NEUROD2 NEUROD6 NEUROG2 NEUROG3
NEXMIF NF1 NF2 NFAT5 NFATC1 NFATC2IP NFATC3 NFATC4 NFE2L1 NFE2L1-DT NFE2L2 NFE2L3 NFIA NFIC NFIL3 NFKB1 NFKB2 NFKBIA NFKBID NFKBIE NFKBIL1 NFKBIZ NFRKB NFS1 NFU1
NFX1 NFYA NFYB NFYC NGFR NGLY1 NGRN NGRNP4 NHEJ1 NHERF2 NHERF4 NHLH1 NHLRC2 NHLRC3 NHLRC4 NHSL1 NHSL3 NIBAN1 NIBAN2 NIBAN3 NID1 NID2 NIF3L1 NIFK NIFK-AS1
NIN NINJ1 NINJ2 NINJ2-AS1 NINL NIPA1 NIPAL1 NIPAL2 NIPAL4 NIPSNAP1 NISCH NIT1 NKAIN2 NKAIN4 NKAPP1 NKD1 NKG7 NKILA NKIRAS2 NKPD1 NKRF NKTR NKX2-5 NKX3-1 NKX6-3
NLE1 NLGN2 NLK NLN NLRC3 NLRC5 NLRP1 NLRP11 NLRP2 NLRP3 NLRX1 NMBR NMD3 NME1 NME1-NME2 NME2 NME4 NME6 NME7 NMI NMNAT1 NMNAT3 NMRAL1 NMRK1 NMT1
NMT2 NMU NNT NOA1 NOB1 NOC2L NOC3L NOC4L NOCT NOD1 NOD2 NOG NOL11 NOL12 NOL3 NOL4L NOL4L-AS1 NOL7 NOL8 NOL9 NOLC1 NOM1 NONO NOP10 NOP2
NOP53 NORAD NOS1AP NOSIP NOSTRIN NOTCH1 NOTCH4 NOTO NOTUM NOXA1 NOXO1 NPAS1 NPAT NPC1 NPC2 NPDC1 NPEPPS NPEPPSP1 NPHP3 NPHP3-ACAD11 NPHP4 NPHS1 NPL NPLOC4 NPM1
NPM2 NPPB NPPC NPRL2 NPRL3 NPSR1-AS1 NPTX1 NPY NQO1 NQO1-DT NQO2 NQO2-AS1 NR0B1 NR0B2 NR1D1 NR1D2 NR1H2 NR1H3 NR1I2 NR2C1 NR2C2 NR2F1 NR2F2-AS1 NR2F6 NR3C1
NR3C2 NR4A1 NR4A1AS NR4A2 NR4A3 NRARP NRAV NRBP1 NRCAM NREP NRF1 NRG2 NRG4 NRIP1 NRIP2 NRL NRN1 NRP1 NRP2 NRROS NRSN2 NRXN2 NRXN3 NSD1 NSD2
NSD3 NSFL1C NSG1 NSG2 NSL1 NSMAF NSMCE1 NSMCE1-DT NSMCE2 NSMCE4A NSMF NSUN2 NSUN3 NSUN4 NSUN5 NSUN6 NSUN7 NT5C NT5C2 NT5C3B NT5DC2 NT5DC3 NT5DC4 NT5E NTAN1
NTHL1 NTN1 NTN3 NTN4 NTNG1 NTNG2 NTRK1 NTRK2 NTRK3 NUB1 NUBP1 NUBP2 NUBPL NUCB2 NUCLEOLIN NUDCD1 NUDCD2 NUDCD3 NUDT1 NUDT13 NUDT14 NUDT16-DT NUDT16L2P NUDT17 NUDT18
NUDT19 NUDT21 NUDT3 NUDT4 NUDT5 NUDT6 NUDT7 NUDT8 NUDT9 NUF2 NUFIP1 NUFIP2 NUGGC NUMA1 NUMBL NUP107 NUP133 NUP153 NUP188 NUP205 NUP210 NUP214 NUP35 NUP37 NUP42
NUP43 NUP50 NUP50-DT NUP54 NUP58 NUP62 NUP88 NUP93 NUP93-DT NUP98 NUS1 NUSAP1 NUTF2 NUTM1 NUTM2A-AS1 NVL NWD1 NXF1 NXN NXPE3 NXPH3 NXPH4 NYAP1 OAF OARD1
OAS2 OASL OASL2P OAZ1 OAZ2 OAZ3 OBI1 OBSCN OBSCN-AS1 OCEL1 OCIAD1 OCIAD2 OCLN OCSTAMP ODAD1 ODAD3 ODAD4 ODAPH ODC1 ODF1 ODF2 ODF2-AS1 ODF2L ODR4 OFD1
OGA OGDHL OGFOD1 OGFOD2 OGFOD3 OGFR OGFRL1 OGG1 OGT OIP5 OIP5-AS1 OLA1 OLFM2 OLFML2A OLMALINC OMA1 ONECUT1 OPA1 OPA3 OPLAH OPN3 OPRL1 OPTN OR2V2 OR5A2
OR5AW1P OR5B21 OR6P1 OR7A5 OR8A2P ORAI1 ORAI2 ORC2 ORC3 ORMDL1 ORMDL3 OS9 OSBP2 OSBPL10 OSBPL10-AS1 OSBPL11 OSBPL3 OSBPL6 OSBPL7 OSBPL8 OSBPL9 OSCAR OSCP1 OSER1 OSER1-DT
OSGEP OSGIN2 OSM OSMR OSR2 OSTF1 OSTM1 OTOA OTOP2 OTUB1 OTUD1 OTUD3 OTUD4 OTUD5 OTUD6B OTUD6B-AS1 OTUD7B OTULIN OTULIN-DT OVCA2 OVOL3 OXA1L OXA1L-DT OXCT1 OXER1
OXLD1 OXNAD1 OXR1 OXSM OXSR1 OXTR P2RX1 P2RX4 P2RX5 P2RX5-TAX1BP3 P2RX6 P2RX7 P2RY10 P2RY11 P2RY2 P2RY6 P2RY8 P3H1 P3H2 P3H2-AS1 P3H4 P3R3URF P3R3URF-PIK3R3 P4HA1 P4HA2
P4HB P4HTM PA2G4 PAAF1 PABIR1 PABIR2 PABPC1L PABPC4 PABPN1 PABPN1L PACC1 PACRG PACRG-AS3 PACRGL PACS1 PACS2 PACSIN2 PADI2 PAFAH1B1 PAFAH1B2 PAFAH1B3 PAFAH2 PAG1 PAGR1 PAH
PAICS PAIP1 PAIP1P1 PAIP2 PAIP2B PAK1 PAK1IP1 PAK2 PAK4 PALB2 PALD1 PALLD PALM PALM2 PALS1 PALS2 PAM PAM16 PAN2 PAN3 PANK2 PANK3 PANK4 PANO1 PANX1
PAOX PAPLN PAPOLA PAPOLG PAQR3 PAQR4 PAQR7 PAQR8 PARAIL PARD6A PARG PARGP1 PARK7 PARL PARN PARP1 PARP10 PARP12 PARP14 PARP15 PARP16 PARP2 PARP3 PARP6 PARP8
PARP9 PARPBP PARS2 PARVB PARVG PASK PATJ PATL1 PATL1-DT PATL2 PATZ1 PAWR PAWRP1 PAX5 PAX6 PAXBP1-AS1 PBK PBLD PBRM1 PBX1 PBX2 PBX3 PBX4 PBXIP1 PC
PCAT5 PCBD1 PCBD2 PCBP1 PCBP1-AS1 PCBP2 PCBP3 PCBP4 PCCA PCCB PCDH1 PCDH18 PCDH7 PCDH9 PCDHGB7 PCDHGC3 PCDHGC4 PCED1A PCED1B PCED1B-AS1 PCF11 PCGF1 PCGF2 PCGF3 PCGF3-AS1
PCGF5 PCGF6 PCID2 PCIF1 PCK2 PCLAF PCLO PCM1 PCMT1 PCMTD1 PCMTD2 PCNA PCNT PCNX1 PCNX2 PCNX3 PCNX4 PCNX4-DT PCOLCE2 PCSK2 PCSK4 PCSK6 PCSK7 PCTP PCYOX1
PCYOX1L PCYT1A PCYT2 PDAP1 PDCD1 PDCD10 PDCD11 PDCD2 PDCD2L PDCD4 PDCD5 PDCD6 PDCD6IP PDCL3 PDE1B PDE2A PDE4A PDE4B PDE4C PDE4D PDE4D-AS1 PDE4DIP PDE5A PDE6B PDE6D
PDE6G PDE7A PDE7B PDE8A PDE8B PDF PDGFA PDGFA-DT PDGFB PDGFRB PDGFRL PDHA1 PDHB PDHX PDIA2 PDIA3 PDIA4 PDIA5 PDIA6 PDIK1L PDK1 PDK2 PDK3 PDK4 PDLIM1
PDLIM2 PDLIM4 PDLIM7 PDP1 PDP2 PDPK1 PDPR PDPR2P PDRG1 PDS5A PDSS1 PDSS2 PDXDC1 PDXDC2P PDXDC2P-NPIPB14P PDXK PDXP PDXP-DT PDZD2 PDZD4 PDZD7 PDZD8 PDZD9 PDZK1 PDZRN3-AS1
PEA15 PEAK1 PEAK3 PEAR1 PEBP4 PEBP4-AS1 PECAM1 PECR PEDS1 PEDS1-UBE2V1 PEF1 PELATON PELI3 PELO PELP1 PELP1-DT PEMT PER1 PER2 PER3 PERM1 PES1 PET117 PEX1 PEX10
PEX11A PEX11B PEX12 PEX13 PEX14 PEX16 PEX2 PEX3 PEX39 PEX5 PEX5L PEX6 PFAS PFDN1 PFDN1P2 PFDN2 PFKFB2 PFKFB3 PFKFB3-AS1 PFKFB4 PFKL PFKM PFKP PFN1 PFN2
PFN4 PGAM1 PGAM5 PGAP1 PGAP2 PGAP3 PGAP6 PGBD1 PGD PGGT1B PGK1 PGLS PGLS-DT PGLYRP2 PGLYRP4 PGM1 PGM2 PGM2L1 PGM3 PGM5P2 PGP PGRMC2 PGS1 PHACTR1 PHACTR2
PHACTR3 PHACTR4 PHAF1 PHAX PHB1 PHB2 PHC2 PHC3 PHF1 PHF10 PHF11 PHF12 PHF13 PHF14 PHF19 PHF20 PHF21A PHF23 PHF24 PHF3 PHF5A PHF7 PHF8 PHIP PHKB
PHLDA1 PHLDA3 PHLDB1 PHLDB2 PHLDB3 PHLPP1 PHLPP2 PHOSPHO1 PHOSPHO2 PHPT1 PHTF1 PHTF2 PHYH PHYHD1 PHYKPL PI16 PI4K2A PI4K2B PI4KA PI4KB PIAS2 PIAS3 PIAS4 PIBF1 PICALM
PICK1 PIDD1 PIERCE1 PIERCE2 PIEZO1 PIEZO2 PIF1 PIGA PIGB PIGBOS1 PIGC PIGG PIGH PIGL PIGM PIGN PIGO PIGO-AS1 PIGP PIGQ PIGS PIGT PIGV PIGW PIGX
PIGZ PIH1D1 PIK3AP1 PIK3CA PIK3CA-DT PIK3CB PIK3CD PIK3CD-AS1 PIK3CD-AS2 PIK3CG PIK3R1 PIK3R2 PIK3R3 PIK3R4 PIK3R5 PIK3R5-DT PIK3R6 PIKFYVE PILRA PILRB PIM1 PIM2 PIM3 PIMREG PIN4
PINK1 PIP4K2B PIP4P1 PIP4P2 PIP5K1A PIP5K1C PIP5KL1 PIPOX PIRAT1 PISD PITPNA PITPNB PITPNC1 PITPNM1 PITPNM2 PITPNM2-AS1 PITRM1 PITX3 PIWIL2 PIWIL4 PIWIL4-AS1 PJA2 PJVK PKD1 PKD1L1
PKD1L2 PKD1P6 PKD2L2 PKDCC PKHD1L1 PKIA PKIG PKM PKMYT1 PKN1 PKN2 PKN3 PKNOX1 PKP3 PKP4 PLA1A PLA2G12A PLA2G15 PLA2G1B PLA2G2D PLA2G4D PLA2G4E-AS1 PLA2G5 PLA2G6 PLAA
PLAAT2 PLAAT3 PLAC8 PLAG1 PLAGL1 PLAGL2 PLAT PLAU PLAUR PLBD2 PLCB2 PLCD1 PLCD3 PLCD4 PLCG1 PLCG1-AS1 PLCH2 PLCL2 PLCXD1 PLCXD2 PLD1 PLD2 PLD3 PLD4 PLD6
PLEC PLEK PLEKHA1 PLEKHA2 PLEKHA3 PLEKHA4 PLEKHA6 PLEKHA8 PLEKHA8P1 PLEKHB1 PLEKHB2 PLEKHD1 PLEKHF1 PLEKHF2 PLEKHG1 PLEKHG2 PLEKHG4 PLEKHG5 PLEKHG6 PLEKHH3 PLEKHJ1 PLEKHM1 PLEKHM1P1 PLEKHM2 PLEKHM3
PLEKHO1 PLEKHO2 PLGRKT PLIN1 PLIN2 PLIN3 PLIN5 PLK1 PLK3 PLK4 PLK5 PLLP PLOD1 PLOD3 PLPBP PLPP1 PLPP3 PLPP4 PLPP5 PLPP6 PLPPR2 PLPPR3 PLRG1 PLS1 PLS3
PLSCR1 PLSCR2 PLSCR3 PLTP PLXDC1 PLXDC2 PLXNA1 PLXNA2 PLXNB1 PLXNB2 PLXNB3 PLXNC1 PLXND1 PM20D2 PMAIP1 PMCH PMEL PMEPA1 PMF1 PMF1-BGLAP PML PMPCA PMPCB PMS1 PMS2
PMS2CL PMS2P3 PMS2P4 PMS2P7 PMVK PNKD PNKP PNLDC1 PNMT PNN PNO1 PNOC PNP PNPLA2 PNPLA3 PNPLA4 PNPLA6 PNPLA7 PNPLA8 PNPO PNPT1 PNRC1 PNRC1-DT PNRC2 POC1A
POC1B-GALNT4 POC5 PODNL1 POFUT1 POFUT2 POFUT3 POFUT4 POGK POGLUT2 POLA1 POLA2 POLD1 POLD2 POLD3 POLD4 POLDIP2 POLDIP3 POLE POLE2 POLG POLG-DT POLH POLI POLK POLL
POLM POLN POLR1A POLR1B POLR1C POLR1E POLR1G POLR1H POLR1HASP POLR2B POLR2C POLR2D POLR2E POLR2F POLR2F-AS1 POLR2G POLR2H POLR2I POLR2J POLR2J3-UPK3BL2 POLR2J4 POLR2L POLR3A POLR3B POLR3C
POLR3E POLR3F POLR3G POLR3H POLR3K POLRMT POM121 POM121C POM121L2 POMC POMGNT1 POMGNT2 POMK POMP POMT1 PON2 POP1 POP4 POP7 POPDC1 POPDC1-AS1 POPDC2 POR PORCN POT1
POU2AF1 POU2AF3 POU2F1 POU2F2 POU2F3 POU3F1 POU6F1 POU6F2 POU6F2-AS1 PPA1 PPA2 PPAN PPAN-P2RY11 PPARD PPARGC1A PPARGC1B PPAT PPCDC PPCS PPDPF PPEF1 PPFIA1 PPFIA3 PPFIBP2 PPHLN1
PPIA PPIB PPID PPIE PPIF PPIG PPIH PPIL2 PPIL3 PPIL6 PPIP5K2 PPM1A PPM1F PPM1G PPM1H PPM1K PPM1K-DT PPM1L PPM1M PPME1 PPP1CA PPP1CB PPP1CC PPP1R10 PPP1R11
PPP1R12A PPP1R12C PPP1R13B PPP1R13L PPP1R14A PPP1R14B PPP1R14B-AS1 PPP1R15A PPP1R15B PPP1R16A PPP1R16B PPP1R17 PPP1R18 PPP1R1B PPP1R2 PPP1R21 PPP1R26 PPP1R26-AS1 PPP1R37 PPP1R3B PPP1R3C PPP1R3D PPP1R3E PPP1R3G PPP1R42
PPP1R7 PPP1R8 PPP1R9B PPP2CA PPP2CB PPP2R1A PPP2R1B PPP2R2A PPP2R2D PPP2R3B PPP2R5A PPP2R5B PPP2R5C PPP2R5CP PPP2R5E PPP3CA PPP3CA-DT PPP3CB PPP3CB-AS1 PPP3CC PPP4C PPP4R1 PPP4R2 PPP4R2P2 PPP4R3A
PPP4R3B PPP4R4 PPP6C PPP6R1 PPP6R2 PPT1 PPT2 PPT2-EGFL8 PPTC7 PQBP1 PRADC1 PRAF2 PRAG1 PRAME PRAME-AS PRANCR PRC1 PRCC PRCD PRCP PRDM1 PRDM10 PRDM10-DT PRDM11 PRDM15
PRDM2 PRDM4 PRDM8 PRDX1 PRDX2 PRDX5 PRDX6 PREB PRELID1 PRELID2 PRELID3A PREP PREPL PREX1 PRICKLE1 PRICKLE3 PRIM1 PRKAA1 PRKAB1 PRKAB2 PRKACA PRKACB PRKAG1 PRKAG2 PRKAG3
PRKAR1A PRKAR1B PRKAR1B-AS1 PRKAR2A PRKAR2A-AS1 PRKAR2B PRKCA PRKCB PRKCD PRKCE PRKCH PRKCH-AS1 PRKCI PRKCQ PRKCQ-AS1 PRKCSH PRKCZ PRKD2 PRKD3 PRKD3-DT PRKN PRKRA PRKRIP1 PRKX PRKY
PRLHR PRLR PRMT1 PRMT2 PRMT2IP PRMT3 PRMT5 PRMT7 PRMT9 PRNP PROB1 PROC PROCA1 PROSER1 PROSER2-AS1 PROSER3 PROZ PRPF18 PRPF19 PRPF3 PRPF38B PRPF39 PRPF39-DT PRPF4 PRPF40A
PRPF40B PRPF6 PRPH PRPS2 PRPSAP1 PRPSAP2 PRR11 PRR12 PRR13 PRR14 PRR15L PRR18 PRR3 PRR5 PRR5-ARHGAP8 PRR7 PRRC1 PRRC2B PRRG2 PRRG4 PRRT1 PRRT2 PRRT4 PRRX1 PRSS12
PRSS16 PRSS2 PRSS21 PRSS27 PRSS35 PRSS55 PRSS56 PRTFDC1 PRTN3 PRUNE1 PRUNE2 PRXL2A PRXL2B PSAP PSAT1 PSCA PSD PSD2-AS1 PSD3 PSD4 PSEN2 PSENEN PSIP1 PSMA2 PSMA4
PSMA5 PSMB1 PSMB10 PSMB3 PSMB5 PSMB6 PSMB7 PSMB8 PSMB8-AS1 PSMB9 PSMC2 PSMC3 PSMC3IP PSMC3P1 PSMC4 PSMC5 PSMD1 PSMD10 PSMD12P1 PSMD13 PSMD14-DT PSMD3 PSMD4 PSMD5 PSMD6
PSMD7 PSMD7-DT PSMD8 PSMD9 PSME1 PSME2 PSME3 PSME3IP1 PSME4 PSMF1 PSMG1 PSMG2 PSMG3 PSMG3-AS1 PSMG4 PSPC1 PSPH PSRC1 PSTK PSTPIP1 PTAFR PTBP1 PTBP3 PTCD1 PTCD2
PTCD3 PTCH1 PTCRA PTDSS1 PTDSS2 PTEN PTGDS PTGER2 PTGER4 PTGES2 PTGES2-DT PTGES3 PTGES3L PTGES3L-AARSD1 PTGIR PTGIS PTGR2 PTGR3 PTGS1 PTH2R PTHLH PTK2 PTK2B PTK6 PTK7
PTMA PTMS PTOV1 PTOV1-AS1 PTP4A1 PTP4A2 PTPA PTPDC1 PTPMT1 PTPN11 PTPN12 PTPN13 PTPN14 PTPN18 PTPN2 PTPN22 PTPN23 PTPN23-DT PTPN4 PTPN6 PTPN7 PTPN9 PTPRC PTPRCAP PTPRE
PTPRF PTPRJ PTPRK PTPRS PTPRU PTRH1 PTRH2 PTTG1IP PUF60 PUM1 PUM3 PURA PURB PURG PURPL PUS1 PUS10 PUS3 PUSL1 PVR PVRIG PVT1 PWP1 PWWP2A PWWP3A
PXDC1 PXDN PXK PXMP2 PXMP4 PXN PXN-AS1 PXT1 PYCARD-AS1 PYCR1 PYCR2 PYCR3 PYGO2 PYHIN1 PYM1 PYROXD1 PYROXD2 PYURF QDPR QKI QNG1 QPCT QPCTL QRSL1 QSER1
QSOX2 QTGAL QTMAN QTMAN-AS1 QTRT2 R3HCC1 R3HDM1 R3HDM4 RAB10 RAB11A RAB11FIP1 RAB11FIP4 RAB11FIP5 RAB13 RAB15 RAB17 RAB18 RAB1A RAB1B RAB20 RAB21 RAB22A RAB23 RAB24 RAB26
RAB27A RAB28 RAB29 RAB2A RAB2B RAB30 RAB31 RAB33A RAB33B RAB33B-AS1 RAB34 RAB35 RAB35-AS1 RAB37 RAB3D RAB3IL1 RAB3IP RAB3IP-DT RAB40B RAB40C RAB42 RAB43 RAB4B RAB5B RAB5C
RAB5IF RAB6A RAB8A RAB8B RABAC1 RABEP1 RABEP2 RABEPK RABGAP1L RABGAP1L-AS1 RABGAP1L-DT RABGEF1 RABIF RABL2A RAC1 RAC2 RAC3 RACGAP1 RACK1 RAD17 RAD21 RAD21-AS1 RAD23A RAD23B RAD50
RAD51 RAD51AP1 RAD51AP2 RAD51D RAD52 RAD54L RAD9A RAD9B RAE1 RAET1K RAF1 RAG1 RAI1 RALA RALB RALBP1 RALGAPA1 RALGAPA2 RALGAPB RALGDS RALGPS1 RALY RALYL RAMAC RAMP2
RAN RANBP10 RANBP2 RANBP3 RANBP3-DT RANBP9 RANGAP1 RANGRF RAP1B RAP1GAP RAP1GDS1 RAP2A RAP2B RAP2C RAP2C-AS1 RAPGEF1 RAPGEF2 RAPGEF3 RAPGEF5 RAPGEF6 RAPGEFL1 RARA RARA-AS1 RARG RARS1
RARS2 RASA1 RASA2 RASAL1 RASAL2 RASAL2-AS1 RASAL3 RASD1 RASGEF1B RASGEF1C RASGRF1 RASGRF1-AS1 RASGRP1 RASGRP2 RASGRP3 RASGRP4 RASIP1 RASL11A RASSF1 RASSF1-AS1 RASSF2 RASSF4 RASSF5 RASSF6 RASSF8
RASSF8-AS1 RASSF9 RAVER1 RB1 RB1-DT RB1CC1 RBAK RBAK-RBAKDN RBBP4 RBBP5 RBBP6 RBBP8 RBBP9 RBCK1 RBFA RBIS RBKS RBL1 RBM10 RBM12 RBM12B RBM12B-AS1 RBM12B-DT RBM15 RBM15-AS1
RBM15B RBM17 RBM18 RBM19 RBM20 RBM25 RBM27 RBM27-POU4F3 RBM28 RBM38 RBM39 RBM4 RBM42 RBM45 RBM47 RBM48 RBM4B RBM5 RBM6 RBM7 RBMS3 RBMS3-AS1 RBMS3-AS3 RBMX RBMX2
RBP1 RBP5 RBPJ RBPMS RBSN RC3H1 RC3H1-DT RC3H2 RCAN1 RCBTB1 RCBTB2 RCC1 RCC2 RCCD1 RCE1 RCL1 RCN1 RCN3 RCOR1 RCOR2 RCOR3 RCSD1 RDH10 RDH11 RDH14
RDH5 RDM1 RDM1P5 REC8 RECK RECQL4 RECQL5 REEP3 REEP5 REEP6 REL REL-DT RELA RELB RELCH RELL1 RELT REN REPIN1 REPS1 REPS2 RER1 RERE RESF1 REST
RETREG1 RETREG2 RETREG3 RETSAT REV1 REV3L REX1BD REXO1 REXO4 REXO5 RF02164 RFC1 RFC2 RFC4 RFESD RFFL RFK RFKP2 RFT1 RFTN1 RFX1 RFX2 RFX2-AS1 RFX3 RFX5
RFX5-AS1 RFX7 RFXANK RGCC RGL1 RGL2 RGL4 RGMA RGMB RGMB-AS1 RGP1 RGS1 RGS10 RGS12 RGS14 RGS16 RGS19 RGS2 RGS20 RGS22 RGS3 RGS5 RGS9 RGS9BP RGSL1
RHBDD1 RHBDD2 RHBDD3 RHBDF1 RHBDF2 RHBDL1 RHBDL3 RHCE RHCG RHEB RHEBL1 RHEX RHOA RHOBTB1 RHOBTB2 RHOBTB2-AS1 RHOBTB3 RHOC RHOF RHOG RHOH RHOQ RHOT1 RHOT2 RHOXF1-AS1
RHPN1 RHPN1-AS1 RIC3-DT RIC8A RICTOR RIDA RIGI RILP RILPL2 RIMS2 RIN1 RIN2 RIN3 RING1 RINL RINT1 RIOK1 RIOK2 RIOK3 RIOX2 RIPK1 RIPK2 RIPK4 RIPOR1 RIPOR2
RIPOR3 RIPOR3-AS1 RIPPLY1 RLF RLIG1 RLIM RMC1 RMDN1 RMDN3 RMI1 RMI2 RMND1 RMND5A RMND5B RMP24 RMP64 RMRP RN7SK RN7SKP114 RN7SKP127 RN7SKP141 RN7SKP175 RN7SKP179 RN7SKP32 RN7SKP34
RN7SKP44 RN7SKP9 RN7SKP92 RN7SL1 RN7SL116P RN7SL121P RN7SL132P RN7SL156P RN7SL160P RN7SL185P RN7SL187P RN7SL2 RN7SL214P RN7SL3 RN7SL307P RN7SL30P RN7SL326P RN7SL328P RN7SL337P RN7SL363P RN7SL36P RN7SL38P RN7SL391P RN7SL395P RN7SL444P
RN7SL45P RN7SL469P RN7SL473P RN7SL484P RN7SL495P RN7SL521P RN7SL525P RN7SL628P RN7SL632P RN7SL657P RN7SL673P RN7SL688P RN7SL68P RN7SL692P RN7SL705P RN7SL732P RN7SL736P RN7SL738P RN7SL752P RN7SL774P RN7SL784P RN7SL82P RN7SL863P RN7SL88P RNA5SP146
RNA5SP152 RNA5SP155 RNA5SP158 RNA5SP19 RNA5SP195 RNA5SP21 RNA5SP237 RNA5SP242 RNA5SP243 RNA5SP283 RNA5SP290 RNA5SP333 RNA5SP357 RNA5SP362 RNA5SP371 RNA5SP393 RNA5SP42 RNA5SP45 RNA5SP46 RNA5SP493 RNASE11 RNASE6 RNASEH1 RNASEH1-DT RNASEH2A
RNASEH2B RNASEK RNASEK-C17orf49 RNASET2 RND2 RND3 RNF10 RNF103 RNF103-CHMP3 RNF111 RNF113A RNF114 RNF115 RNF121 RNF122 RNF123 RNF126 RNF13 RNF130 RNF135 RNF138 RNF139 RNF139-DT RNF14 RNF144B
RNF149 RNF150 RNF157 RNF157-AS1 RNF166 RNF167 RNF168 RNF185 RNF187 RNF19A RNF19B RNF2 RNF208 RNF212 RNF213-AS1 RNF214 RNF215 RNF216 RNF220 RNF225 RNF227 RNF24 RNF25 RNF31 RNF32
RNF32-DT RNF38 RNF39 RNF4 RNF41 RNF43 RNF44 RNF5 RNF7 RNF8 RNH1 RNMT RNPEP RNPEPL1 RNPS1 RNU1-134P RNU1-19P RNU1-38P RNU1-52P RNU11 RNU12 RNU2-10P RNU2-17P RNU2-34P RNU2-37P
RNU2-49P RNU2-4P RNU2-63P RNU4-1 RNU4-15P RNU4-2 RNU4-38P RNU4-41P RNU4-70P RNU4-83P RNU4ATAC RNU5A-1 RNU5B-1 RNU5B-4P RNU5D-1 RNU5E-6P RNU6-1 RNU6-1013P RNU6-1073P RNU6-1105P RNU6-112P RNU6-1149P RNU6-1158P RNU6-117P RNU6-1209P
RNU6-1213P RNU6-1231P RNU6-1262P RNU6-1276P RNU6-1304P RNU6-148P RNU6-163P RNU6-2 RNU6-230P RNU6-304P RNU6-351P RNU6-354P RNU6-418P RNU6-451P RNU6-535P RNU6-563P RNU6-574P RNU6-586P RNU6-638P RNU6-643P RNU6-669P RNU6-693P RNU6-696P RNU6-735P RNU6-742P
RNU6-752P RNU6-777P RNU6-797P RNU6-817P RNU6-826P RNU6-859P RNU6-92P RNU6-951P RNU6-952P RNU6-960P RNU6ATAC RNU6ATAC12P RNU7-103P RNU7-143P RNU7-160P RNU7-25P RNU7-26P RNU7-27P RNU7-38P RNU7-54P RNU7-60P RNU7-70P RNU7-73P RNU7-96P RNVU1-14
RNVU1-15 RNVU1-19 RNVU1-2 RNVU1-21 RNVU1-27 RNVU1-28 RNVU1-3 RNVU1-34 RNVU1-4 RNVU1-6 RNY3 RNY3P11 RNY4 RO60 ROBO3 ROCK1 ROCK1P1 ROGDI ROM1 ROMO1 ROR1-AS1 RORA RORA-AS1 RORB ROSSALIND
RP2 RP9 RP9P RPA1 RPA2 RPA3 RPAIN RPAP2 RPAP3 RPF2 RPGR RPGRIP1 RPGRIP1L RPH3AL RPL10 RPL10P1 RPL10P13 RPL10P16 RPL11 RPL12 RPL12P12 RPL13 RPL13A RPL13AP11 RPL13P10
RPL13P5 RPL17P2 RPL17P33 RPL17P38 RPL17P43 RPL18 RPL18A RPL18AP3 RPL18AP4 RPL18P4 RPL19 RPL19P14 RPL19P5 RPL21 RPL21P122 RPL21P2 RPL22 RPL22L1 RPL23 RPL23A RPL23AP15 RPL23AP5 RPL23AP6 RPL23AP70 RPL23AP77
RPL23AP79 RPL24 RPL26 RPL26L1 RPL26L1-AS1 RPL26P19 RPL26P29 RPL27 RPL27A RPL27P12 RPL28 RPL29 RPL3 RPL30 RPL30P12 RPL30P9 RPL31P21 RPL31P29 RPL32 RPL32P18 RPL34P22 RPL34P6 RPL35 RPL36 RPL36A
RPL36A-HNRNPH2 RPL36AL RPL36AP11 RPL36AP37 RPL37 RPL37A RPL37A-DT RPL37P25 RPL38 RPL39 RPL39L RPL4 RPL5 RPL5P24 RPL6 RPL6P3 RPL7 RPL7A RPL7AP14 RPL7AP17 RPL7AP5 RPL7AP60 RPL7L1 RPL7L1P16 RPL7P3
